Disease: Neurodevelopmental Disorder with Impaired Speech and Hyperkinetic Movements
Species: Homo sapiens
Database: Rat Genome Database disease ontology annotations
Description: Neurodevelopmental disorder with impaired speech and hyperkinetic movements (NEDISHM) is an autosomal recessive disorder characterized by global developmental delay apparent in infancy. Most patients have mildly delayed walking, speech and language delay, and a hyperkinetic movement disorder with dystonia, tremor, ataxia, or chorea. Some may develop seizures that tend to abate. NEDISHM is caused by homozygous or compound heterozygous mutation in the ZNF142 gene on chromosome 2q35. (OMIM)
Identifier: DOID:9000239
Synonyms: NEDISHM; ZNF142-related condition
Parent terms: is a Hyperkinesis; is a Neurodevelopmental Disorders; is a speech disorder
Evidence codes: IAGP association of genotype and phenotype

Genes annotated directly (1):
- ZNF142 (zinc finger protein 142): IAGP from ClinVar; IAGP from OMIM; IAGP from ClinVar PMID:25741868; 2 more
